Organism: Homo sapiens
Source: Enrichr library Elsevier Pathway Collection
Set type: genes taking part in a curated pathway
Resource: http://www.transgene.ru/disease-pathways/

Genes (55):
- AKT1 (AKT serine/threonine kinase 1)
- BCL10 (BCL10 immune signaling adaptor)
- CARD11 (caspase recruitment domain family member 11)
- CD247 (CD247 molecule)
- CD28 (CD28 molecule)
- CD3D (CD3 delta subunit of T-cell receptor complex)
- CD3E (CD3 epsilon subunit of T-cell receptor complex)
- CD3G (CD3 gamma subunit of T-cell receptor complex)
- CD4 (CD4 molecule)
- CD40LG (CD40 ligand)
- CD80 (CD80 molecule)
- CD86 (CD86 molecule)
- FCER1G (Fc epsilon receptor Ig)
- FYN (FYN proto-oncogene, Src family tyrosine kinase)
- GATA3 (GATA binding protein 3)
- GRB2 (growth factor receptor bound protein 2)
- ICOS (inducible T cell costimulator)
- IL10 (interleukin 10)
- IL13 (interleukin 13)
- IL4 (interleukin 4)
- IL4R (interleukin 4 receptor)
- IL5 (interleukin 5)
- IL9 (interleukin 9)
- ITPR1 (inositol 1,4,5-trisphosphate receptor type 1)
- JAK1 (Janus kinase 1)
- JAK3 (Janus kinase 3)
- LAT (linker for activation of T cells)
- LCK (LCK proto-oncogene, Src family tyrosine kinase)
- MAF (MAF bZIP transcription factor)
- MALT1 (MALT1 paracaspase)
- MAP2K1 (mitogen-activated protein kinase kinase 1)
- MAP2K2 (mitogen-activated protein kinase kinase 2)
- MAP2K7 (mitogen-activated protein kinase kinase 7)
- MAP3K14 (mitogen-activated protein kinase kinase kinase 14)
- MAP3K7 (mitogen-activated protein kinase kinase kinase 7)
- MAP3K8 (mitogen-activated protein kinase kinase kinase 8)
- MAPK1 (mitogen-activated protein kinase 1)
- MAPK3 (mitogen-activated protein kinase 3)
- MAPK9 (mitogen-activated protein kinase 9)
- MTOR (mechanistic target of rapamycin kinase)
- NFKBIA (NFKB inhibitor alpha)
- PDPK1 (3-phosphoinositide dependent protein kinase 1)
- PIK3CG (phosphatidylinositol-4,5-bisphosphate 3-kinase catalytic subunit gamma)
- PLCG1 (phospholipase C gamma 1)
- PRKCQ (protein kinase C theta)
- PTPRC (protein tyrosine phosphatase receptor type C)
- RAF1 (Raf-1 proto-oncogene, serine/threonine kinase)
- SOS1 (SOS Ras/Rac guanine nucleotide exchange factor 1)
- STAT5A (signal transducer and activator of transcription 5A)
- STAT6 (signal transducer and activator of transcription 6)
- SYK (spleen associated tyrosine kinase)
- TRA (T cell receptor alpha locus)
- TRAF6 (TNF receptor associated factor 6)
- TRB (T cell receptor beta locus)
- ZAP70 (zeta chain of T cell receptor associated protein kinase 70)

Gene set: Th2-Cell Function in Systemic Lupus Erythematosus
